# phospholipid metabolic process

Organism: Homo sapiens
Source: Harmonizome dataset GO Biological Process Annotations 2023
Set type: biological process
Association: gene-biological process associations from curated gene annotations
Measurement: association by literature curation

The chemical reactions and pathways involving phospholipids, any lipid containing phosphoric acid as a mono- or diester. (Gene Ontology, GO_0006644)

Genes (70):
ABCA2, ABHD12, ACP6, AGPAT1, AGPAT2, AGPAT3, AGPAT4, AGPAT5, ALOX15B, ANGPTL3, APOA2, CLN8, CYP2W1, ENPP2, ENPP7, FADS1, FDFT1, FITM1, FITM2, GDE1, GPX4, IDI2, LCAT, LCP1, LGALS13,
LIPG, LPCAT1, MBOAT1, MBOAT2, OC90, PCYT2, PGPEP1, PIP4P1, PIP5K1A, PLA2G10, PLA2G15, PLA2G1B, PLA2G2A, PLA2G2C, PLA2G2D, PLA2G2E, PLA2G2F, PLA2G3, PLA2G4C, PLA2G5, PLAA, PLAAT3, PLAAT4, PLB1, PLBD1,
PLBD2, PLCB2, PLCD1, PLD1, PLD2, PLPP1, PLPP2, PLPP3, PLPP6, PLPPR1, PLPPR2, PLPPR3, PLPPR4, PLPPR5, PNLIPRP2, PNPLA3, SMPD1, SMPD2, SMPD3, TIPE3

Link: http://amigo.geneontology.org/amigo/term/GO_0006644
